Transcription factor: ZSCAN25 (zinc finger and SCAN domain containing 25)
Species: Homo sapiens
Database: ChEA3 tissue library, osteoblast
Content: genes co-expressed with the factor in samples of this tissue

Co-expressed genes (300):
FBXO21, NSD1, CHD4, TBC1D14, ZNF324B, LMTK2, ARHGEF11, ZBTB43, LARP4B, ZNF324, RBM15B, USP22, ZNF746, PDE7A, ZZEF1, MTMR4, DIP2B, MED13L, NUFIP2, BRD1, TRIO, FAM53B, CHD8, ZSCAN29, DYRK1A,
ZNF786, ZBTB40, HERC2, LETM1, PRR14L, ADNP2, SETD5, ZNF236, ECPAS, EP300, MSL2, ZNF263, PPP6R3, UBR5, KPNA6, POU2F1, ANKRD17, ZBTB39, NRIP1, ZC3H11A, UBN1, PIKFYVE, SP3, TXLNA, ZNF74,
MGA, CSNK1A1, DDI2, RNF216, THRAP3, TRAPPC10, INO80, PAXIP1, SLC12A2, UBR4, NUTM2B, TADA2B, TRIP12, DICER1, ZNF658, SMG1, MTOR, HECTD1, PRKDC, GAPVD1, ZNF587B, PHF2, KRABD3, PRDM4, SMG1P4,
ZNF304, HERC1, PPP1R3D, ZNF407, TRRAP, PCGF3, ARID1B, YOD1, RBM12B, KDM3B, ZNF782, KANSL1, RBM15, DIDO1, BIRC6, ATAD2B, TULP4, REV1, TATDN2P2, RIF1, DENND11, PUM1, ICE1, STARD7, ATG2B,
CAMSAP1, ARID2, KDM5A, WDR33, CDK13, TTN, TMEM248, NFATC3, ZNF398, PDS5A, TMEM64, RAPGEF2, KLHL11, SBF1, NINL, ZBED1, TNPO3, ANKFY1, LARP1, VPS13D, NOTCH2, KMT2C, RAD54L2, KMT2A, MIB1,
RREB1, GOLGA3, ATXN1L, AC004980.7, MTMR3, MED13, SNRK, USP24, SMAD4, CEP350, N4BP2, AHCTF1, ERCC6L2, AP5B1, DENND5A, FKBP15, RHOBTB1, AMFR, RP11-98J23.2, RNF169, RSBN1L, ZBTB24, MIDEAS, USP38, LINS1,
MACF1, USP9X, PTPRS, ARMCX5, XPO4, CEBPA, NAA16, RANBP2, CC2D1B, EHMT1, ZZZ3, CHD7, TMEM33, DGCR2, ZKSCAN2, HAPSTR1, MDN1, MEX3D, PIK3R4, PCNX3, GID8, NKX2-3, MAP3K4, SETX, GTF3C1,
ZNF805, KAT6A, CELF1, CHRNG, SPIN1, NR2C2, VN1R53P, ASH1L, NUDT16L2P, FAM168B, ZNF280C, RP3-366N23.4, ZNRF3, MVB12B, FOXO3B, FBXL14, CDS2, ZBED6, ZNF646, SMG1P3, HIPK3, SZT2, SETD2, CEP192, GCN1,
PCF11, RP11-231N9.1, AMER1, GUSBP9, NCOA1, POMK, SLF2, ZXDA, DDX18P5, INTS2, DUSP10, SOCS3, ADGRA3, RPL32P9, PELI2, CEP85L, SLC30A7, EYA1, SBNO1, ARHGEF12, TMCC1, ABCC4, RELL1, FRRS1, HPS4,
AC092881.1, CNOT1, ZNF516, SMCHD1, UBE4A, ZNF75D, ZSCAN12, ZNF879, ZNF318, DENND4C, TMX2P1, UBE3C, RP11-315D16.2, CRKL, TET2, RGPD8, PPP6R2, RBFOX2, ZNF551, UVSSA, NOTCH1, MAPK14, USP34, AXIN1, JAK1,
ALMS1, ZNF845, KLHL15, KIRREL1, SMG1P1, SLC35B4, ZNF776, INSR, TCF20, ZNF709, ARHGAP10, DLG5, AKR1E2, CDK12, FBXW7, ERBIN, RESF1, EVC2, EPM2AIP1, CEP295, TASOR2, ZNF484, IGLV3-21, PCM1, MID2,
KLHL8, RNF213, IRF2BP2, PPP4R3A, RIPK1, NDUFB4P1, C14orf180, ASB13, FAM185A, EDRF1, ZYG11B, ANKRD27, TNKS2, ZC3HAV1L, FHIP1A, QRICH1, BRWD1, TCF4, BMP2K, AC079987.2, RP13-26D14.2, AC000367.1, NUP98, PTPN14, DGKE
